Human cyclovirus VS5700009 capsid protein
Homo sapiens, Enrichr library Virus-Host PPI P-HIPSTer 2020

Set type: human proteins that interact, or are predicted to interact, with a virus or viral protein
Resource: http://phipster.org/

Genes (13):
ATM, B2M, BRCA1, CSNK2A1, ELAVL1, EZR, GRB2, MSN, SRC, STAT1, STAT3, UBC, UBD
